GO term: negative regulation of peptidase activity
Species: Rattus norvegicus
Database: Gene Ontology annotations
Description: Any process that stops or reduces the rate of peptidase activity, the hydrolysis of peptide bonds within proteins.
Identifier: GO:0010466
Parent terms: is a negative regulation of proteolysis; is a negative regulation of hydrolase activity; is a regulation of peptidase activity
Child terms with annotated genes: negative regulation of endopeptidase activity (2)
Aspect: biological process
Evidence codes: IDA direct assay; ISS sequence or structural similarity

Genes annotated directly (3):
- Ecm1 (extracellular matrix protein 1): involved in, ISS
- Eppin (epididymal peptidase inhibitor): involved in, ISS
- Smr3b (submaxillary gland androgen regulated protein 3B): involved in, IDA PMID:12835417

Further genes annotated to more specific terms (2):
Fetub, Timp1
